Ctenomys lewisi: curated Gene Ontology annotations
Source: UniProt-GOA
Evidence codes: ISS sequence or structural similarity

mitochondrial inner membrane (cellular component, GO:0005743)
- MT-CYB (Cytochrome b): located in, ISS
